# muscular dystrophy-dystroglycanopathy

Organism: Xenopus laevis
Source: Alliance of Genome Resources disease annotations
Evidence codes: IEA electronic annotation

A congenital muscular dystrophy characterized by muscular dystrophy resulting from defective glycosylation of dystroglycan.

Associated genes (2):
- gmppb.L (GDP-mannose pyrophosphorylase B L homeolog): implicated via orthology, IEA based on GMPPB (Hsa)
- gmppb.S (GDP-mannose pyrophosphorylase B S homeolog): implicated via orthology, IEA based on GMPPB (Hsa)

Further genes annotated to more specific terms (16):
- b3galnt2.L (beta-1,3-N-acetylgalactosaminyltransferase 2 L homeolog)
- b4gat1.L (beta-1,4-glucuronyltransferase 1 L homeolog)
- crppa.L (CDP-L-ribitol pyrophosphorylase A L homeolog)
- dag1.L (dystroglycan 1 L homeolog)
- dag1.S (dystroglycan 1 S homeolog)
- fkrp.L (fukutin related protein L homeolog)
- fktn.S (fukutin S homeolog)
- large1.L (LARGE xylosyl- and glucuronyltransferase 1 L homeolog)
- large1.S (LARGE xylosyl- and glucuronyltransferase 1 S homeolog)
- pomgnt1.L (protein O-linked mannose N-acetylglucosaminyltransferase 1 (beta 1,2-) L homeolog)
- pomgnt1.S (protein O-linked mannose N-acetylglucosaminyltransferase 1 (beta 1,2-) S homeolog)
- pomgnt2.L (protein O-linked mannose N-acetylglucosaminyltransferase 2 (beta 1,4-) L homeolog)
- pomk.L (protein-O-mannose kinase L homeolog)
- pomt1.S (protein-O-mannosyltransferase 1 S homeolog)
- pomt2.L (protein-O-mannosyltransferase 2 L homeolog)
- rxylt1.S (ribitol xylosyltransferase 1 S homeolog)

Identifier: DOID:0112374
Synonyms: CMD due to dystroglycanopathy; congenital muscular dystrophy due to dystroglycanopathy; MDDG
Parent terms: is a congenital muscular dystrophy
Child terms with annotated genes: autosomal recessive limb-girdle muscular dystrophy type 2P (2); congenital muscular dystrophy-dystroglycanopathy type A (18); muscular dystrophy-dystroglycanopathy type B (10); muscular dystrophy-dystroglycanopathy type C12 (1); muscular dystrophy-dystroglycanopathy type C8 (1)
